Organism: Homo sapiens
Source: TransmiR v3, ChIP-seq

Level 1: binding at a predicted promoter (250):
hsa-mir-3200, hsa-mir-4746, hsa-mir-6787, hsa-mir-6893, hsa-mir-6780a, hsa-mir-486-1, hsa-mir-3137, hsa-mir-7850, hsa-mir-2681, hsa-mir-1302-3, hsa-mir-3663, hsa-mir-4658, hsa-mir-548o, hsa-mir-30e, hsa-mir-6770-2, hsa-mir-7109, hsa-mir-3143, hsa-mir-132, hsa-mir-3650, hsa-mir-3925, hsa-mir-6871, hsa-mir-3907, hsa-mir-3941, hsa-mir-4278, hsa-mir-4471,
hsa-mir-12127, hsa-mir-1972-1, hsa-mir-4255, hsa-mir-8485, hsa-mir-6810, hsa-mir-4667, hsa-mir-634, hsa-mir-6737, hsa-mir-5194, hsa-mir-4666a, hsa-mir-648, hsa-mir-3908, hsa-mir-1304, hsa-mir-10394, hsa-mir-649, hsa-mir-151a, hsa-mir-6814, hsa-mir-1258, hsa-mir-1181, hsa-mir-6722, hsa-mir-4797, hsa-mir-5002, hsa-mir-548h-2, hsa-mir-581, hsa-mir-6073,
hsa-mir-107, hsa-mir-1293, hsa-mir-6125, hsa-mir-335, hsa-mir-1179, hsa-mir-1909, hsa-mir-320e, hsa-mir-4726, hsa-mir-185, hsa-mir-6505, hsa-mir-4256, hsa-mir-3928, hsa-mir-6728, hsa-mir-4999, hsa-mir-4530, hsa-mir-1296, hsa-mir-26b, hsa-mir-3180-1, hsa-mir-4751, hsa-mir-7845, hsa-mir-554, hsa-mir-12136, hsa-mir-5693, hsa-mir-6511a-2, hsa-mir-6769b,
hsa-mir-30c-1, hsa-mir-10392, hsa-mir-4761, hsa-mir-6768, hsa-mir-3150a, hsa-mir-4439, hsa-mir-639, hsa-mir-6785, hsa-mir-5787, hsa-mir-9851, hsa-mir-27b, hsa-mir-4729, hsa-mir-7107, hsa-mir-4425, hsa-mir-6774, hsa-mir-6883, hsa-mir-12122, hsa-mir-6829, hsa-mir-9900, hsa-mir-6775, hsa-mir-23b, hsa-mir-6859-2, hsa-mir-5187, hsa-mir-4795, hsa-mir-3649,
hsa-mir-6499, hsa-mir-548z, hsa-mir-4486, hsa-mir-4495, hsa-mir-196b, hsa-mir-3122, hsa-mir-6796, hsa-mir-4284, hsa-mir-1302-10, hsa-mir-6745, hsa-mir-4444-2, hsa-mir-4740, hsa-mir-4309, hsa-mir-3142, hsa-mir-4479, hsa-mir-3132, hsa-mir-5692c-2, hsa-mir-6772, hsa-mir-1292, hsa-mir-212, hsa-mir-4514, hsa-mir-548u, hsa-mir-3611, hsa-mir-6081, hsa-mir-7705,
hsa-mir-3921, hsa-mir-6813, hsa-mir-181d, hsa-mir-6791, hsa-mir-24-1, hsa-mir-603, hsa-mir-4505, hsa-mir-548am, hsa-mir-339, hsa-mir-6777, hsa-mir-3912, hsa-mir-4644, hsa-mir-5004, hsa-mir-6512, hsa-mir-8075, hsa-mir-4736, hsa-mir-342, hsa-mir-197, hsa-mir-6731, hsa-mir-146a, hsa-mir-181c, hsa-mir-5092, hsa-mir-4669, hsa-mir-3609, hsa-mir-4521,
hsa-mir-3605, hsa-mir-4802, hsa-mir-337, hsa-mir-548c, hsa-mir-632, hsa-mir-1301, hsa-mir-186, hsa-mir-582, hsa-mir-10525, hsa-mir-1256, hsa-mir-1286, hsa-mir-10393, hsa-mir-4754, hsa-mir-5093, hsa-mir-612, hsa-mir-5692b, hsa-mir-640, hsa-mir-3622a, hsa-mir-1226, hsa-mir-5580, hsa-mir-4659a, hsa-mir-103a-2, hsa-mir-33b, hsa-mir-4753, hsa-mir-4455,
hsa-mir-551a, hsa-mir-4705, hsa-mir-6721, hsa-mir-550b-1, hsa-mir-4660, hsa-mir-3180-2, hsa-mir-1972-2, hsa-mir-3648-2, hsa-mir-661, hsa-mir-573, hsa-mir-3178, hsa-mir-548l, hsa-mir-12120, hsa-mir-7-2, hsa-mir-12130, hsa-mir-12115, hsa-mir-664b, hsa-mir-6726, hsa-mir-6859-1, hsa-mir-4710, hsa-mir-4793, hsa-mir-4699, hsa-mir-10400, hsa-mir-4496, hsa-mir-563,
hsa-mir-499a, hsa-mir-4531, hsa-mir-6846, hsa-mir-3155a, hsa-mir-4316, hsa-mir-6859-4, hsa-mir-423, hsa-mir-3678, hsa-mir-4276, hsa-mir-5087, hsa-mir-5189, hsa-mir-6746, hsa-mir-4522, hsa-mir-4449, hsa-mir-3680-2, hsa-mir-548s, hsa-mir-1184-1, hsa-mir-6754, hsa-mir-4692, hsa-mir-659, hsa-mir-6513, hsa-mir-451b, hsa-mir-665, hsa-mir-7-3, hsa-mir-3180-3,
hsa-mir-626, hsa-mir-6823, hsa-mir-1260b, hsa-mir-605, hsa-mir-8055, hsa-mir-9898, hsa-mir-10396a, hsa-mir-5192, hsa-mir-1537, hsa-mir-12126, hsa-mir-3180-4, hsa-mir-3150b, hsa-mir-1202, hsa-mir-5698, hsa-mir-10395, hsa-mir-550a-3, hsa-mir-606, hsa-mir-9903, hsa-mir-7152, hsa-mir-128-1, hsa-mir-3690-1, hsa-mir-4749, hsa-mir-5584, hsa-mir-6083, hsa-mir-8059

Level 2: binding at a promoter supported by high-throughput data (239):
hsa-let-7a-1, hsa-let-7d, hsa-let-7f-1, hsa-let-7f-2, hsa-let-7i, hsa-mir-101-1, hsa-mir-101-2, hsa-mir-103a-1, hsa-mir-106b, hsa-mir-10a, hsa-mir-1243, hsa-mir-1254-1, hsa-mir-1255a, hsa-mir-1262, hsa-mir-1281, hsa-mir-1289-1, hsa-mir-1290, hsa-mir-1303, hsa-mir-1322, hsa-mir-1343, hsa-mir-138-1, hsa-mir-140, hsa-mir-142, hsa-mir-143, hsa-mir-145,
hsa-mir-1469, hsa-mir-148a, hsa-mir-148b, hsa-mir-15a, hsa-mir-16-1, hsa-mir-181a-1, hsa-mir-181a-2, hsa-mir-181b-1, hsa-mir-181b-2, hsa-mir-188, hsa-mir-1914, hsa-mir-21, hsa-mir-2116, hsa-mir-22, hsa-mir-221, hsa-mir-222, hsa-mir-2278, hsa-mir-2355, hsa-mir-23a, hsa-mir-24-2, hsa-mir-2467, hsa-mir-25, hsa-mir-27a, hsa-mir-2909, hsa-mir-3064,
hsa-mir-30b, hsa-mir-30d, hsa-mir-3115, hsa-mir-3117, hsa-mir-3121, hsa-mir-3138, hsa-mir-3144, hsa-mir-3145, hsa-mir-3146, hsa-mir-3153, hsa-mir-3162, hsa-mir-3163, hsa-mir-3165, hsa-mir-3191, hsa-mir-3193, hsa-mir-3196, hsa-mir-3198-2, hsa-mir-320a, hsa-mir-324, hsa-mir-34a, hsa-mir-361, hsa-mir-3613, hsa-mir-3614, hsa-mir-362, hsa-mir-3651,
hsa-mir-3652, hsa-mir-3654, hsa-mir-3655, hsa-mir-3658, hsa-mir-3671, hsa-mir-3680-1, hsa-mir-378d-2, hsa-mir-3909, hsa-mir-3917, hsa-mir-3926-1, hsa-mir-3940, hsa-mir-4258, hsa-mir-4263, hsa-mir-4307, hsa-mir-4421, hsa-mir-4436b-2, hsa-mir-4440, hsa-mir-4441, hsa-mir-4444-1, hsa-mir-4448, hsa-mir-4467, hsa-mir-4470, hsa-mir-4482, hsa-mir-4485, hsa-mir-4504,
hsa-mir-4506, hsa-mir-4512, hsa-mir-4515, hsa-mir-4517, hsa-mir-4519, hsa-mir-4635, hsa-mir-4641, hsa-mir-4647, hsa-mir-4648, hsa-mir-4657, hsa-mir-4680, hsa-mir-4685, hsa-mir-4695, hsa-mir-4709, hsa-mir-4720, hsa-mir-4721, hsa-mir-4723, hsa-mir-4727, hsa-mir-4738, hsa-mir-4742, hsa-mir-4743, hsa-mir-4744, hsa-mir-4745, hsa-mir-4748, hsa-mir-4750,
hsa-mir-4764, hsa-mir-4771-2, hsa-mir-4774, hsa-mir-4775, hsa-mir-4777, hsa-mir-4781, hsa-mir-4800, hsa-mir-484, hsa-mir-5000, hsa-mir-5001, hsa-mir-500a, hsa-mir-500b, hsa-mir-501, hsa-mir-5010, hsa-mir-502, hsa-mir-5047, hsa-mir-5088, hsa-mir-5090, hsa-mir-5096, hsa-mir-532, hsa-mir-548ar, hsa-mir-548at, hsa-mir-548aw, hsa-mir-548bb, hsa-mir-548f-3,
hsa-mir-548h-1, hsa-mir-550a-1, hsa-mir-550a-2, hsa-mir-5582, hsa-mir-562, hsa-mir-564, hsa-mir-5690, hsa-mir-5697, hsa-mir-580, hsa-mir-590, hsa-mir-591, hsa-mir-593, hsa-mir-600, hsa-mir-6070, hsa-mir-6084, hsa-mir-611, hsa-mir-6124, hsa-mir-6132, hsa-mir-6133, hsa-mir-615, hsa-mir-616, hsa-mir-620, hsa-mir-629, hsa-mir-635, hsa-mir-636,
hsa-mir-638, hsa-mir-647, hsa-mir-6500, hsa-mir-6502, hsa-mir-6504, hsa-mir-6506, hsa-mir-6511a-1, hsa-mir-6511b-2, hsa-mir-6515, hsa-mir-6516, hsa-mir-658, hsa-mir-660, hsa-mir-664a, hsa-mir-6719, hsa-mir-6729, hsa-mir-6733, hsa-mir-6741, hsa-mir-6742, hsa-mir-6749, hsa-mir-6750, hsa-mir-6759, hsa-mir-6762, hsa-mir-6770-1, hsa-mir-6770-3, hsa-mir-6773,
hsa-mir-6776, hsa-mir-6778, hsa-mir-6780b, hsa-mir-6793, hsa-mir-6811, hsa-mir-6816, hsa-mir-6825, hsa-mir-6831, hsa-mir-6833, hsa-mir-6836, hsa-mir-6851, hsa-mir-6855, hsa-mir-6856, hsa-mir-6858, hsa-mir-6859-3, hsa-mir-6866, hsa-mir-6875, hsa-mir-6879, hsa-mir-6882, hsa-mir-6892, hsa-mir-7106, hsa-mir-7110, hsa-mir-7114, hsa-mir-7161, hsa-mir-761,
hsa-mir-7641-2, hsa-mir-769, hsa-mir-7704, hsa-mir-7854, hsa-mir-7976, hsa-mir-8066, hsa-mir-8072, hsa-mir-8077, hsa-mir-8082, hsa-mir-877, hsa-mir-922, hsa-mir-93, hsa-mir-933, hsa-mir-98

Transcription factor: USF2 (upstream transcription factor 2, c-fos interacting)
